Organism: Homo sapiens
Source: ChEA3 tissue library, lung
Content: genes co-expressed with the factor in samples of this tissue

Co-expressed genes (300):
PPP1R2 SIGLEC22P YTHDF3 AL365273.1 RP11-403I13.4 RNASE2 SIGLEC10 SPATA20P1 AC007283.4 AC007272.3 RP11-605P22.1 XXBAC-BPG181B23.6 RP11-343C2.9 RP11-15B24.3 COX7BP2 FAM238A CTC-312O10.2 RPL23AP34 RP11-848G14.2 MRPL35P3 RP11-586K12.13 GPR79P TRGV1 LGALS9DP BMS1P4
RP13-228J13.10 DEFB109B RP11-84A14.6 CASP1P2 BMS1P21 FAM74A3 RP11-403I13.9 RP11-741G21.1 RP5-937E21.8 RP11-231C14.6 RP11-23J9.7 RP11-402G3.5 PTP4A1P6 RP11-382B18.5 OR6U2P RP11-481L19.3 CYP4A26P FXYD6-FXYD2 RP11-481L19.2 RP11-644F5.15 RP11-613H2.1 CTD-2285G11.1 CTC-250P20.2 CLDN34 XX-FW81066F1.2
RP11-131M6.1 AC131097.4 RP11-727A23.8 RP11-274B21.13 RP11-645C24.4 RP11-403P17.5 RP11-113C12.4 RP13-210D15.4 IFITM4P NIPA2P1 CCDC196 OR52H2P GOLGA8M RP11-100G15.12 AC055876.1 ENPP7P5 HCG22 BCRP1 SPINK7 AC005779.2 RP11-166N6.3 REG3G BMS1P7 RP11-343C2.7 ANTXRLP1
OR5BT1P OR5E1P RP11-123K3.4 AC004381.8 RP11-303G3.6 RP11-672F9.1 BP-2171C21.2 RP1-172H20.4 LAP3 OR5BK1P OR2A1 PFN1P4 GRIFIN OR2A42 FAM25BP MED28P8 PDZK1P1 OR8T1P ACSM5P1 DPPA2P4 OR10AB1P RP11-206L10.8 RPL23AP1 RP11-477J21.2 GS1-124K5.8
OR7E101P RP3-511B24.5 PLGLA EEF1DP7 RP13-644M16.4 OOSP1 RHOXF1P1 AC073464.7 RP11-508N22.9 OR52V1P TRIM26BP FAM25A AC093063.2 KIAA0040 HCG27 KRT18P60 PGBD4P3 GPAA1P1 VENTXP6 RP11-1305N21.3 VPS11 RP11-340E6.1 RP13-210D15.9 PTCHD3P1 LY6L
CTC-527H23.1 WASHC2FP CH17-385C13.2 RP11-690I21.3 FDPSP3 ANKRD62P1 RP11-368M16.7 ENPP7P1 ULK4P2 RP11-353N4.5 PPP1R2P4 ETDB RP3-465N24.5 RP11-495P10.10 RP11-1281K21.2 ENPP7P7 TAS2R12P AL450992.6 TSSK2 NUP210P3 RP11-402G3.3 RP11-505K9.4 PRR13P1 RP11-752G15.4 IGHE
PDE4DIPP4 AC073135.8 CICP6 OR5BA1P PLGLB2 MYH7 BMS1P3 CD99P1 PARGP1 AC018804.6 GKN3P RP5-1173I20.1 AQP2 CCL27 RAB44 HMGN2P28 AGAP13P ZDHHC4P1 RP11-322N21.2 C14orf180 SMURF2P1 CSPG4P5 RP11-157L3.6 KRTAP5-2 RNF186
GPR146 RP11-192N10.2 RPL23AP11 OR6E1P LINC00674 RP11-506K19.1 DPYS KRT8P47 RP11-346J10.2 ENPP7P4 OR56B4 AC009120.3 AC090774.2 PZP2P RSU1P3 UGT2B10 DEFB109A RP11-686G8.1 C5orf67 TSSK1B RP11-369J21.13 LINC02881 ACKR5 MRPS6P2 RP11-23J9.6
FAM91A3P RP11-74M13.5 ZNF705A PFN1P8 CYP2G1P RP11-346M5.1 SLC71A3P RP11-106M3.2 AC114737.3 AC018735.1 ANKRD18CP STARD5 TUBA3E RP11-697N18.3 AC005041.11 PFN1P3 RP4-665N4.4 AF011889.5 TDH GJA9 CTD-2649C14.1 AC010642.2 RP11-184J23.2 AP005242.1 FUT4
RP11-576N17.3 MBL3P RPL23AP51 PCBP2P1 SVIL2P RP11-986G18.3 RP11-702H23.2 RP11-141C7.2 DPPA2P3 RNASE3 RRN3P2 PDXDC2P CTD-2313N18.7 LGALS17A FAM151A CR848007.2 ULK4P1 DEFB109D RP11-1280N14.3 RP11-213G2.1 NT5C1B TLR2 HMGN2P38 PFN1P6 RP11-834C11.7
RP11-50E11.2 HMGN2P35 CCND2P1 CYP4F25P AC213203.1 RP4-614O4.11 CASP8AP2 ADAM21 RPS21P4 RP11-266K4.1 PTMAP4 GBGT1 LRRC37A15P CTD-2547E10.6 PPP1R2P1 AC007875.2 CDRT15 SEPTIN14P19 RP11-322E11.6 PIK3R6 AC243587.1 HMGN2P5 AC092798.2 AC007389.1 TUBA3D
ANTXRL OR2A4 BPIFB9P CLCP1 SUGT1P2 RP11-497H16.7 RP11-182J1.14 BTNL10P UGT2B17 STRIP1 AC023908.1 RP11-407P15.1 RP11-440I14.4 DCP1A MYOT RP11-474N8.9 TPBGL PRR13P2 RNF175 AC144568.4 TMED11P OR56A7P IDSP1 ABHD16A GLUD1P6

Transcription factor: ZNF267 (zinc finger protein 267)
